vibratory urticaria
Mus musculus, Alliance of Genome Resources disease annotations

A physical urticaria that is characterized by itching, reddish skin and swelling within minutes of local exposure to dermal vibration and that has material basis in heterozygous mutation in the ADGRE2 gene on chromosome 19p13.

Identifier: DOID:1554
Synonyms: ADGRE2-RELATED CONDITION; AUTOSOMAL DOMINANT VIBRATORY URTICARIA; VBU; VIBRATORY ANGIOEDEMA
Parent terms: is a physical urticaria; is a angioedema
Evidence codes: IEA electronic annotation

Associated genes (1):
- Adgre5 (adhesion G protein-coupled receptor E5): implicated via orthology, IEA based on ADGRE2 (Hsa)
